Relations of Homo sapiens ANXA2 in MSigDB transcription factor motif sets, through Pathway Commons

ANXA2 has its expression controlled by FOXF2; GFI1; POU2F1.